pyrimidine nucleotide biosynthetic process
Pseudomonas aeruginosa PAO1, Gene Ontology annotations

The chemical reactions and pathways resulting in the formation of a pyrimidine nucleotide, a compound consisting of nucleoside (a pyrimidine base linked to a deoxyribose or ribose sugar) esterified with a phosphate group at either the 3' or 5'-hydroxyl group of the sugar.

Identifier: GO:0006221
Synonyms: pyrimidine nucleotide anabolism; pyrimidine nucleotide biosynthesis; pyrimidine nucleotide formation; pyrimidine nucleotide synthesis
Parent terms: is a pyrimidine nucleotide metabolic process; is a nucleotide biosynthetic process; is a pyrimidine-containing compound biosynthetic process
Child terms with annotated genes: pyrimidine ribonucleotide biosynthetic process (12); pyrimidine deoxyribonucleotide biosynthetic process (4); pyrimidine nucleotide salvage (1)
Aspect: biological process
Evidence codes: IBA biological aspect of ancestor; IEA electronic annotation; IMP mutant phenotype

Genes annotated directly (6):
- PA0401 (dihydroorotase): involved in, IEA
- pyrC (dihydroorotase): involved in, IBA
- pyrE (orotate phosphoribosyltransferase): involved in, IMP PMID:25917504; IEA; IBA
- pyrG (CTP synthetase): involved in, IEA
- pyrH (uridylate kinase): involved in, IEA
- pyrQ (dihydroorotase): involved in, IMP PMID:15278241

Further genes annotated to more specific terms (12):
carA, carB, dut, ndk, PA2268, PA3480, pyrB, pyrD, pyrF, thyA, tmk, upp
